Organism: Mus musculus
Source: Mouse Genome Informatics, Mammalian Phenotype annotations of single-gene genotypes

Genes whose perturbation gives this phenotype (8):
- Smad4 (SMAD family member 4): Smad4<E6sad>/Smad4<+> PMID:12557227
- A4gnt (alpha-1,4-N-acetylglucosaminyltransferase): A4gnt<tm1Jnaka>/A4gnt<tm1Jnaka> PMID:22307328
- Ca9 (carbonic anhydrase 9): Car9<tm1Spas>/Car9<tm1Spas> PMID:12454846; Car9<tm1Spas>/Car9<tm1Spas> PMID:16217040
- Ca2 (carbonic anhydrase 2): Car2<n>/Car2<n> PMID:16217040
- Atp2a2 (ATPase, Ca++ transporting, cardiac muscle, slow twitch 2): Atp2a2<tm1Ges>/Atp2a2<+> PMID:11389134
- Thbs1 (thrombospondin 1): Thbs1<tm1Hyn>/Thbs1<tm1Hyn> PMID:9657149
- Shh (sonic hedgehog signaling molecule): Shh<tm1Amc>/Shh<tm1Amc> PMID:10821773
- Nfkb2 (nuclear factor of kappa light polypeptide gene enhancer in B cells 2, p49/p100): Nfkb2<tm1Brv>/Nfkb2<tm1Brv> PMID:9314550; Nfkb2<tm1Brv>/Nfkb2<+> PMID:9314550

Phenotype: stomach epithelial hyperplasia
increase in the number of normal cells in normal arrangement in the stomach epithelium, typically resulting in increased size
Identifier: MP:0005493
Synonyms: gastric epithelial hyperplasia; hyperplastic gastric epithelium
Parent terms: is a abnormal stomach epithelium morphology
